mmu-miR-1264-3p
Mus musculus, DIANA-TarBase v9

Targets supported by HITS-CLIP (5):
Afdn Tnpo3 Maml3 Nr4a3 Spag9
